GO term: secretion of lysosomal enzymes
Species: Gallus gallus
Database: Gene Ontology annotations
Description: The controlled release of lysosomal enzymes by a cell.
Identifier: GO:0033299
Parent terms: is a protein secretion
Aspect: biological process
Evidence codes: IBA biological aspect of ancestor

Genes annotated directly (1):
- NAGPA (N-acetylglucosamine-1-phosphodiester alpha-N-acetylglucosaminidase): involved in, IBA
